Organism: Homo sapiens
Source: Gene Ontology annotations
Aspect: biological process
Evidence codes: IDA direct assay

Genes annotated directly (3):
- FCMR (Fc mu receptor): involved in, IDA PMID:21908732
- FCER2 (Fc epsilon receptor II): involved in, IDA PMID:2167225
- IGHE (immunoglobulin heavy constant epsilon): involved in, IDA PMID:2167225

GO term: Fc receptor-mediated immune complex endocytosis
An endocytosis process mediated by the Fc receptor for the purpose of delivery of antigen-bound immunoglobulin to an intracellular compartment where the antigen can be processed and loaded onto MHC molecules. This process selectively targets antigens for presentation by MHC class II or cross-presentation by MHC class I.
Identifier: GO:0160006
Synonyms: antigen-antibody immune complex uptake via Fc receptor; Ig-complexed antigen endocytosis via Fc receptor
Parent terms: is a receptor-mediated endocytosis
